Gene set: ubiquitin conjugating enzyme binding (GO:0031624)
Species: Caenorhabditis elegans
Database: WormEnrichr library GO Molecular Function GeneRIF Predicted zscore
Set type: genes predicted for the term from their co-expression with genes already linked to it

Genes (200):
zer-1, F52D10.2, mob-4, pcn-1, cfp-1, mei-1, mys-1, ttb-1, mdt-18, cdk-1, rpn-7, nrd-1, K04C2.3, F22B5.10, rfc-1, ccm-3, sur-6, spat-1, ccr-4, E02D9.1, baz-2, cgp-1, epc-1, grp-1, pap-1,
mrg-1, F56F11.4, hrpa-1, C09E7.4, hlh-2, T19H12.2, lsy-22, C41D11.9, ceh-58, pph-6, cdk-5, T20F5.6, tba-1, D2030.8, F26G5.1, rtfo-1, gid-1, inx-3, smo-1, ZC53.1, egl-18, M01E5.4, zipt-9, aho-3, bath-41,
swsn-7, pola-1, cic-1, noca-1, cks-1, rbm-22, ssna-1, otub-4, prom-1, hmg-1.2, W03F8.4, cdl-1, efl-1, anat-1, F48A11.4, T01C3.2, clec-88, rpb-7, F54D10.5, arv-1, ergo-1, Y37E11AM.2, let-70, lido-9, tam-1,
cyb-3, dpy-30, cyb-1, hinf-1, nfyb-1, gei-4, glb-26, sup-17, cfim-1, hrpf-2, mag-1, htz-1, mab-20, tres-1, rsp-8, lin-65, mtm-3, mig-14, snrp-3, rsp-6, bet-2, F25H2.4, dnj-12, melo-1, cpsf-4,
mvb-12, ccep-97, hil-4, pos-1, rsp-2, M01E5.3, cyy-1, nyn-2, swsn-4, T23F2.5, sas-5, ZK856.11, swsn-1, ceh-38, lin-54, mom-5, dpy-21, gln-6, rsp-4, K03H1.7, his-72, jmjd-2, rnp-1, kin-10, csn-6,
lin-37, ubh-2, jhdm-1, C05C10.5, taf-10, tbb-2, npp-18, dscc-1, top-1, let-92, nono-1, zen-4, tost-1, K04G7.1, xpo-2, nbet-1, pqn-21, npp-27, pqn-51, rpb-5, ran-1, mbk-2, Y4C6B.1, Y73E7A.6, hel-1,
act-2, panl-3, unc-84, F54D5.5, unc-61, lin-66, spcs-2, B0285.3, tram-1, ints-9, sas-6, evl-18, saps-1, rfc-3, C36B1.14, K05C4.7, dpff-1, attf-2, xpo-1, cyk-4, sop-2, ced-9, agt-2, T05H4.11, pbrm-1,
M106.8, F26F4.5, gsp-2, ZK484.3, C02B10.4, ubc-3, mcm-7, mis-12, chdp-1, eak-7, C02F5.13, orc-2, asd-1, alg-2, ensa-1, cam-1, bcl-7, nhr-20, inx-7, T28D9.4, dvc-1, ash-2, sam-4, sorf-1, lag-1
